# ITGA7

Organism: Homo sapiens
Source: Harmonizome dataset Pathway Commons Protein-Protein Interactions
Set type: interacting protein
Association: protein-protein associations from low-throughput or high-throughput protein-protein interaction data
Measurement: association by data aggregation

integrin, alpha 7. The protein encoded by this gene belongs to the integrin alpha chain family. Integrins are heterodimeric integral membrane proteins composed of an alpha chain and a beta chain. They mediate a wide spectrum of cell-cell and cell-matrix interactions, and thus play a role in cell migration, morphologic development, differentiation, and metastasis. This protein functions as a receptor for the basement membrane protein laminin-1. It is mainly expressed in skeletal and cardiac muscles and may be involved in differentiation and migration processes during myogenesis. Defects in this gene are associated with congenital myopathy. Alternatively spliced transcript variants encoding different isoforms have been noted for this gene. [provided by RefSeq, Feb 2009] (NCBI Entrez Gene Database, 3679)

Genes (11):
NMRK2, UBC, CD151, CHRNA1, ITGB1, FYN, ARF6, CD9, FHL3, FHL2, MYOC

Link: http://www.ncbi.nlm.nih.gov/gene/3679
